Set: SLC16A1
Species: Homo sapiens
Database: Harmonizome dataset Pathway Commons Protein-Protein Interactions
Description: solute carrier family 16 (monocarboxylate transporter), member 1. The protein encoded by this gene is a proton-linked monocarboxylate transporter that catalyzes the movement of many monocarboxylates, such as lactate and pyruvate, across the plasma membrane. Mutations in this gene are associated with erythrocyte lactate transporter defect. Alternatively spliced transcript variants have been found for this gene.[provided by RefSeq, Oct 2009] (NCBI Entrez Gene Database, 6566)
Link: http://www.ncbi.nlm.nih.gov/gene/6566
Set type: interacting protein
Association: protein-protein associations from low-throughput or high-throughput protein-protein interaction data
Measurement: association by data aggregation

Genes (670):
RBMXL2, TNPO2, PCYOX1, RPS3, NOLC1, RPLP2, SEC23A, HNRNPA1, CLEC4M, EPRS1, HSPA4L, SDHA, PLEC, PRPF8, PCBP2, CDIPT, AP1S1, MTHFD1, U2AF2, TUBB2B, CPT2, HSPA4, RPS14, SNRPE, MBD3,
IRAK2, UBE2S, GID8, SYNJ2BP, HSD17B12, MICOS13, RPL15, PPP6C, COX17, SFPQ, COPG2, HYOU1, KDELR2, KRT16, MRPL44, PPP2CA, MCM3, RPL21, OSGEP, CLN6, AKAP8L, RPN2, COPA, MAGED2, PSMC2,
DNAJA2, FLOT2, EEF1G, RPL23A, BUB3, SLC25A1, CHP1, PARP1, MAT2A, KRT10, CUL2, HNRNPUL1, KRT71, SLC25A4, CAPZB, STOML2, DNAJC11, ARL1, PTRH2, SLC25A22, LONP1, SPTLC1, TTN, SPTBN1, RPLP1,
SLC2A1, FAM186B, ERP44, DAP3, RPL29, KPNB1, KRT2, RPS8, ACTBL2, SF3B3, DDX41, BCAP31, SMC3, IGF2BP1, KRT77, IRS4, PELO, SNRPB, HNRNPF, HNRNPD, CCT2, HSPA1L, LARS1, RASSF5, SLC25A12,
HEATR1, SRSF2, RBM39, IQSEC1, ATP1B3, ATP5MF, TOMM22, ACTB, KCNH2, HADHA, TNPO3, PPIA, UQCRC1, RAP2B, SCAMP3, SDF2L1, GSTP1, PDCD6, RPL18, KRT5, GFAP, NIPSNAP1, SYNGR1, PDXK, MTHFD2,
DHRS7, CCDC124, NUP210, ESYT2, PDIA6, RPL38, TCP1, NUDT21, PPP2R1B, ATP2A2, TUBB2A, TUBA1B, EEF1A1, LMAN1, SMC4, CCT7, FAAH, C1QBP, PDIA5, PFN1, DDOST, FKBP8, KRT9, UQCRC2, MME,
MARS1, HSPA5, HNRNPM, EIF3H, RPL35, PKM, FAM91A1, DSG1, CHD4, HSPD1, PGRMC1, EMD, SLC25A19, BSG, M6PR, HUWE1, VAT1, EEF1A2, DHX9, ATP12A, ACOT8, VDAC2, AFG3L2, RHBDD2, RFT1,
TMT1A, CCDC47, TUBB8, STUB1, RBBP4, HNRNPR, DDX6, KBTBD3, ARMC10, NDUFA13, DNAJA1, CCT5, CTPS1, S100A11, HNRNPA3, ALDH1B1, PABPC1, RPL36, RPL11, CEPT1, SACK1F, CLPX, DAZAP1, HSPBP1, PSMD6,
RANBP2, XPO5, THOC2, SSR1, RPS6, HNRNPU, AMPD1, LAGE3, DARS1, NDUFAF4, LZTR1, DDX3X, RPSA, RPL24, SSB, ELOB, HNRNPL, AUP1, TNS2, TMED10, LETM1, DNAJB1, SRSF11, PSMD3, RAB21,
XRCC5, TMEM109, ABHD12, RPL6, KRT76, CCT4, SSR4, CDC42EP1, PHB2, DHRS7B, HSPA6, PNKD, CYB5B, INPP5D, KRTCAP2, KRT75, PI4KA, VDAC1, STK3, STAT2, IRAK1, ALB, SRSF1, OSBPL8, RPS27,
HERC2, CSE1L, EEF1B2, FOXK1, MAGED1, CUL9, RPL22, RPL13, NDUFA5, MAP1S, MRPS25, SLC25A21, ATP5PB, DHCR7, CHCHD3, ALYREF, NFKB1, TIMMDC1, VCP, C3, GTF3C6, ALG1, HNRNPK, SFXN1, RPN1,
PPP2R5C, RUVBL2, TUFM, TM9SF1, RAB1B, RPS4X, PGRMC2, TRAFD1, TRIM21, RPL26, ADRM1, RAB5C, TMPO, XPO1, PCNA, XRCC6, TSC22D1, PAICS, FYCO1, TRAF6, TIMM13, NHERF1, HIGD1A, ATG4B, HNRNPA0,
VAPA, ATG7, GLO1, SLC25A33, FOXK2, MAP1A, TNPO1, YBX3, CANX, SLC1A5, PSMC5, YBX1, PRDX1, SRRM2, TFRC, TARS2, RPL19, RAB11A, RAB14, RARS1, DNAJA4, TUBB4A, EIF2S1, NUCLEOLIN, JUP,
ATXN2L, HCAR1, STAT3, GPI, LGR4, CUL3, RPL8, MMP2, PHGDH, TFG, PDHB, MIF, RPL17, FANCI, MAP1LC3B, COPB1, NUDT1, PRKDC, ATG3, STIP1, ATP5F1A, FECH, HNRNPH2, SLC37A4, LMAN2,
FAM234A, ATP5MK, TP53, UBC, RPL3, RPS28, YWHAB, RANBP1, BAG2, ATP5F1C, NUP88, LYPLAL1, ILF2, CCT3, SNRPF, AHCY, ZNG1F, SAFB, PPP1CC, CCT6A, POLR2H, TUBB6, CYSTM1, GTF3C1, DYNC1H1,
BAG4, ZMPSTE24, SSR3, TTC1, SLC25A10, MTA2, CPSF6, TUBB, LAMP1, NDUFA10, EIF3I, EEF2, TIA1, COXFA4, OPA1, RPTN, TIMM23, MYH9, TIAL1, PPP2R5E, TIMM10, RCBTB1, DDX1, SNRPC, TM9SF2,
GGH, SSBP1, TAGLN2, IARS1, HSD17B10, ATP5F1D, CARM1, CORO1C, CLTCL1, ALDH3A2, TUBB3, TMED2, KYAT3, TMEM205, WDR48, RAB7A, PHB1, SLC25A11, VIM, DSP, SLC7A5, FAR1, NAP1L1, SLC39A7, TOMM70,
GCN1, PEF1, PCMT1, ZNF207, SLC25A5, RPL23, FAHD1, CCDC85C, IMPDH2, ECPAS, PPP6R3, DOK1, ELAVL1, IPO7, SNRPD1, SLC25A18, TUBB1, SNRPD3, SEC22B, NUCKS1, HSPB1, DDX17, SDF4, HNRNPH1, AHSA1,
PRDX2, ARCN1, ATP5F1B, GIGYF1, ACTA2, RPL27, TMX1, SYNCRIP, TMEM33, UTRN, CDK5RAP3, RBMX, RPS7, NNT, FLNC, MLLT11, AIFM1, HSP90AB2P, DNAJB12, CLTA, HSP90AA1, SLC3A2, FASN, KRT1, HSPA7,
ERLIN2, AGK, NOMO3, HNRNPH3, DDX5, RFC3, MAD2L1, LAMTOR1, SV2A, RPL12, RAB6A, HNRNPDL, ZNF326, SACM1L, TXN, LUC7L2, DYNC1LI1, NDUFA8, GTF3C3, TECR, PPP2R1A, LRPPRC, RBBP7, XPOT, CLPP,
LRRC47, HAX1, GAPDH, FAF2, ENO1, RPL4, VAMP3, STT3A, GNB3, KPNA2, KLHL12, CSTA, TGM3, DPM1, TRAP1, GATAD2A, SLC25A13, IMMT, UBE2C, BAX, PRDX3, HSPA8, RAD23A, RTCB, YWHAE,
XPNPEP3, RPL30, HSP90AB1, CHCHD6, GTF3C5, RCN2, SLC25A3, GMPS, TMEM160, TAF15, SLC25A6, MLF2, MAP1B, ATP5PF, SERBP1, POLDIP2, H1-2, NDUFB4, SEC61A1, GCDH, DNAJC10, RPS23, COX6C, FUS, ELOC,
KRT13, PPP2CB, ASPH, H2AC13, ATP1A1, RPS3A, KRT78, POTEH, FAM162A, AP1G1, SQSTM1, RAB10, SAFB2, RPL7, IFIH1, FANCD2, SERINC3, CPAP, WDR6, LMNA, PCBP1, SAMHD1, SHMT1, AURKB, RUVBL1,
SRPRB, COX4I1, ARL8A, BZW1, HM13, EIF4A1, FLNB, HNRNPAB, RPS20, ANAPC1, SEC24C, NDUFA9, COX5A, HACD3, CLPB, SEC61B, SCO2, GANAB, UBAC2, MATR3, FOLH1, NDUFS3, DGAT2L7P, RANBP9, CLTC,
NUP93, HSPA1B, DEGS1, PTBP1, EEF1D, SPTAN1, HNRNPA2B1, KRT24, TUBB4B, DNAJC7, TNRC6B, ATP5PO, TRIM28, NUP205, TRA2A, ATP5PD, EIF3B, YAE1, MMS19, UBA52, DDB1, USP7, YWHAZ, MAIP1, NDUFS7,
FLG, MTA1, HNRNPCL1, KRT14, PSMD2, LGALS3BP, RPS10, RPLP0, MGME1, HSPH1, STAT1, HNRNPC, DLAT, FLG2, EPHX1, NRF1, TUBA1C, MTDH, PRKCI, ILF3, DNAJB11, EWSR1, STK4, HADHB, TUBA1A,
HSPA9, ATXN10, CYB5R3, CFL1, CAD, ST13, SRSF7, ATP5MG, UFL1, RPL31, TUBA4A, IRAG1, TIMM50, RPL5, CALM1, SKP1, DAD1, NDUFAF3, GLUD1, NPM1
